Nitrate/Nitrite iModulon
Escherichia coli K-12 MG1655, iModulonDB, dataset precise1k

Regulator: NarL and Fnr
Function: Nitrate/nitrite transport and reduction
Category: Uncharacterized
Overlap with the known regulon: precision 89%, recall 15%
Method: independent component analysis of an RNA expression compendium
Expression variance explained: 0.08%

Member genes:
- narK (b1223): nitrate:nitrite antiporter NarK [Inorganic ion transport and metabolism]
- narH (b1225): nitrate reductase A subunit beta [Energy production and conversion]
- narJ (b1226): nitrate reductase 1 molybdenum cofactor assembly chaperone [Energy production and conversion]
- narI (b1227): nitrate reductase A subunit gamma [Energy production and conversion]
- yeaR (b1797): DUF1971 domain-containing protein YeaR [Inorganic ion transport and metabolism]
- napA (b2206): periplasmic nitrate reductase subunit NapA [Energy production and conversion]
- napD (b2207): NapA signal peptide-binding chaperone NapD [Inorganic ion transport and metabolism]
- napF (b2208): ferredoxin-type protein [Energy production and conversion]
- nirB (b3365): nitrite reductase catalytic subunit NirB [Energy production and conversion]
